Organism: Homo sapiens
Source: MSigDB 2026.2.Hs, WikiPathways

Members (46):
NPPA IL1B ACTN2 CNGA1 IFNG NFKB1 PDE2A NEFL BCL2 CAMK2D XIAP PDE3A CNGA3 PPID GRIN1 NOS3 CYCS NFKBIA CAMK2B CNGA4 NOS2 GRIN2C GRIN2A AKAP9 CAMK2G
NOS1 CNGA2 TSPO GUCY1B1 CALM1 CNGB1 NPR1 GRIN2B RELA CASP9 BAD NPPB PRKG2 DLG4 GUCY1A1 CAMK2A GUCY1A2 CNGB3 CREB1 GRIN2D TNF

Set: WP_NO_CGMP_PKG_MEDIATED_NEUROPROTECTION
NO cGMP PKG mediated neuroprotection
Exact source: WP4008
